# AC084018.1

Organism: Homo sapiens
Source: miEAA, NPInter precursor

microRNAs (7):
- hsa-mir-148b
- hsa-mir-148a
- hsa-mir-196a-2
- hsa-mir-122
- hsa-mir-98
- hsa-mir-150
- hsa-mir-411
